Organism: Homo sapiens
Source: Harmonizome dataset DisGeNET Gene-Disease Associations
Set type: disease
Association: gene-disease associations curated from genetic association studies
Measurement: genetic association by data aggregation from genome-wide association and other genetic association studies

Genes (46):
AHSA1, AIMP2, ARG1, ATF6, CAT, CFD, CHI3L1, CRK, CYP2E1, DDIT3, EFEMP1, GRAP2, GSTM1, GSTP1, GSTT1, HMGB1, HPGDS, HSPA5, IGF1R, IL10, IL1B, LYPD4, MAPK1, MAPK14, MMP2,
MMP7, MMP9, MPO, MSLN, NLRP3, NOS2, NOX4, POLDIP2, PRDX1, PRDX2, RAC1, RNF19A, SERPINA1, SFTPD, SLC11A2, SLC40A1, SOD2, SPP1, TNF, TPM4, XRCC1

Set: Asbestosis
A pneumoconiosis caused by inhalation and retention of asbestos fibers. (Human Disease Ontology, DOID_10320)
Link: https://www.disgenet.org/browser/0/1/0/C0003949
